# Fetal antihypertensive drugs syndrome

Organism: Homo sapiens
Source: Enrichr library Rare Diseases AutoRIF ARCHS4 Predictions
Set type: genes associated with a disease
Resource: https://amp.pharm.mssm.edu/geneshot/

Genes (200):
SBNO2 HCK TNS3 TYMP SLC38A10 NDST1 CHPF2 NUCB1 TLR2 MYH9 HELZ2 PACSIN2 STAT6 SIRPA TNFRSF1A SOD2 PLEKHM2 LITAF ACP2 BCL3 CEBPB MOB3C CCR5 ANXA11 ARHGAP31
GAK CHMP4B TMEM63B VASP ELL SELENOP PSAP INSIG1 CLPTM1 SLC16A3 CTSD INF2 MAP3K11 FLVCR2 MVP PGAP6 CTSZ EHBP1L1 PNPLA6 PPARD CAPNS1 MYO1C RRAS SECTM1 PXDC1
FOSL2 NFKB2 IL1RN CEBPD RELB ABCD1 STK40 TPCN1 GNB2 MAP2K3 GPR84 CCRL2 TNFRSF1B PPP1R18 RNF19B SOCS3 EHD1 SURF4 LAMP1 SPHK1 B4GALT5 RAB5C DRAM1 LASP1 LRP10
CD68 ARAP1 GRN ZYX TOM1 UNC93B1 LILRB4 KIAA2013 SQSTM1 TFE3 OSCAR TAOK2 RAB7B NECTIN2 OGFR METRNL C1QA PLCB3 EFHD2 LILRB2 RAB35 TGFB1 CAPZB TCIRG1 TICAM1
ARHGEF2 RAB20 TGFBR2 ELF4 MYO9B MGAT4B HEXB TRIM25 WDR1 GNS ANPEP GNAI2 ZC3H12A CXCL3 AP5Z1 RXRA SRC PRKCD MAN2B1 MOGS PPIF CD274 NINJ1 TRAF1 ISY1-RAB43
NAGLU PLEKHO2 TBC1D2B SIGLEC1 TRIP10 CTDSP1 ADORA2A SDF4 TNFAIP2 PPP1R12C EMILIN2 RAPGEF1 C1QC IGF2R MMP19 ZDHHC5 IFNGR2 TLN1 CTSB IRAK2 TNIP1 SNX9 AMPD3 MAPKAPK2 RIPK1
GAA ACSL1 SIGLEC9 PLXND1 APH1A EHD4 SLC43A2 FTL CREG1 TGOLN2 SQOR CTSA ICAM1 KHNYN LRP1 FBRS TSPAN4 SLC2A6 ACADVL ARHGEF11 TMBIM1 FCGRT STX11 IER3 DENND5A
PIM3 SEC61A1 SZRD1 GRAMD1A AP5B1 MGAT1 SLC15A3 PFKFB3 MSC IL13RA1 TMEM127 GRINA MMP14 DHX58 PDGFB FURIN SPSB1 LACTB PILRA DNM2 ENG FLII PIK3R5 PLAUR TNFRSF14
